GO term: regulation of tumor necrosis factor-mediated signaling pathway
Species: Canis lupus familiaris
Database: Gene Ontology annotations
Description: Any process that modulates the rate or extent of the tumor necrosis factor-mediated signaling pathway. The tumor necrosis factor-mediated signaling pathway is the series of molecular signals generated as a consequence of tumor necrosis factor binding to a cell surface receptor.
Identifier: GO:0010803
Synonyms: regulation of TNF signaling; regulation of TNF-mediated signaling pathway; regulation of tumor necrosis factor-mediated signalling pathway
Parent terms: is a regulation of cytokine-mediated signaling pathway
Regulates: regulates tumor necrosis factor-mediated signaling pathway
Child terms with annotated genes: negative regulation of tumor necrosis factor-mediated signaling pathway (12); positive regulation of tumor necrosis factor-mediated signaling pathway (7)
Aspect: biological process
Evidence codes: IBA biological aspect of ancestor; IEA electronic annotation

Genes annotated directly (2):
- OTULIN (OTU deubiquitinase with linear linkage specificity): involved in, IBA; IEA
- SPATA2 (spermatogenesis associated 2): involved in, IBA; IEA

Genes annotated directly: involved in, IEA (6):
- SPHK1 (sphingosine kinase 1)
- CYLD (CYLD lysine 63 deubiquitinase)
- PYCARD (PYD and CARD domain containing)
- TMC8 (transmembrane channel like 8)
- SYK (spleen associated tyrosine kinase)
- TRIM27 (tripartite motif containing 27)

Further genes annotated to more specific terms (19):
- A0A8I3N543
- ADAM10 (ADAM metallopeptidase domain 10)
- ANXA4 (annexin A4)
- APOA1 (apolipoprotein A1)
- BIRC7 (baculoviral IAP repeat containing 7)
- CARD8 (caspase recruitment domain family member 8)
- CCDC3 (coiled-coil domain containing 3)
- F2RL1 (F2R like trypsin receptor 1)
- GAS6 (growth arrest specific 6)
- GPS2 (G protein pathway suppressor 2)
- HSF4 (heat shock transcription factor 4)
- MMP8 (matrix metallopeptidase 8)
- NR1H4 (nuclear receptor subfamily 1 group H member 4)
- PRKN (parkin RBR E3 ubiquitin protein ligase)
- TAX1BP1 (Tax1 binding protein 1)
- TRAF2 (TNF receptor associated factor 2)
- TRAIP (TRAF interacting protein)
- TRIM32 (tripartite motif containing 32)
- UBE2K (ubiquitin conjugating enzyme E2 K)
